# Exfoliation Syndrome

Organism: Homo sapiens
Source: Harmonizome dataset DisGeNET Gene-Disease Associations
Set type: disease
Association: gene-disease associations curated from genetic association studies
Measurement: genetic association by data aggregation from genome-wide association and other genetic association studies

OMIM mapping confirmed by DO. [SN]. (Human Disease Ontology, DOID_13641)

Genes (85):
ABCA1, ABCC6, ACTB, AGPAT1, AHSG, ALDH1A1, APOE, ATG16L1, ATG2B, ATG5, CACNA1A, CCDC167, CCL16, CCL2, CCN2, CHI3L1, CLU, CMPK1, CNTNAP2, COL18A1, CPE, CRP, CRYBB2, CXCL11, CXCL8,
DPM2, EGF, ELN, FBLN5, FOXC1, GC, GGT1, GGTLC3, GLS, GSTK1, GSTM1, GSTP1, GSTT1, HPGDS, IGF1, IL6, KNG1, LOX, LOXL1, LTBP2, LYST, MARCHF1, MGST1, MMP1, MMP2,
MMP3, MMP9, MT-CO2, MTHFD1, MTHFR, OPA3, PAK3, PCNA, PEX19, PHEX, PLXNA2, PML, POMP, PON1, PSMA5, PTEN, PTGS2, RBMS3, RBP3, SEMA6A, SERPINC1, SLCO6A1, SOD2, SOX2, TBC1D21,
TGFB1, TGM2, TLCD5, TLR4, TNC, TNF, TXNRD2, UBB, WNT5A, XPO5

Link: https://www.disgenet.org/browser/0/1/0/C0206368
